# regulation of transcriptional start site selection at RNA polymerase II promoter (GO:0001178)

Organism: Homo sapiens
Source: miEAA, GO Annotations indirect mature

microRNAs (12):
hsa-miR-4713-5p, hsa-miR-4695-3p, hsa-miR-493-5p, hsa-miR-2116-3p, hsa-miR-15a-5p, hsa-miR-941, hsa-miR-6845-3p, hsa-miR-615-3p, hsa-miR-150-5p, hsa-miR-6885-3p, hsa-miR-16-5p, hsa-miR-532-3p
